Gene set: RPL27A
Species: Saccharomyces cerevisiae
Database: YeastEnrichr library PPI Hubs BioGRID 2018
Set type: interaction partners of the named gene

Genes (87):
RRP5 UBP3 RAI1 DHH1 YOR1 SAC6 RPB3 HMG1 NOP15 VAM6 RIX1 SCP160 FUN12 TOM1 EIS1 NOP2 RLP7 YGR130C ULP2 CBF5 SSF1 MIS1 TMA108 NIP7 LSM1
PUF2 RPL18A RMP1 BRE5 SEG1 MAK21 RQC1 PUF3 RPL16A PUF6 RKR1 PAT1 CIC1 NOG1 ORC1 KGD2 SSZ1 RRP17 ZUO1 IXR1 GLC7 NOP13 SKI3 SDA1 MRT4
RRP12 STM1 KGD1 NOP7 TIF4631 HSP82 KRE33 RRP1 ECM29 SLF1 TMA46 NOP4 BFR1 BRX1 NAB2 GIS2 LSG1 NOC4 BUD20 SSC1 NAF1 SPB4 RPL2A EFG1 RQC2
RRP45 NUG1 NOG2 SSB2 IPP1 URB1 SRO9 SKT5 RPF2 PWP2 ARX1 RRP42
